Organism: Homo sapiens
Source: ChEA3 tissue library, brain
Content: genes co-expressed with the factor in samples of this tissue

Co-expressed genes (300):
ZNF443, EIF4EBP1P1, POU5F2, SERINC5, ZNF286A, SLC5A1, RP11-528M18.3, FMO10P, MMS22L, RP11-158I3.1, DCLRE1C, RDH16, SNRPGP10, RP11-153M7.3, RP1-76C18.1, RRM1, ANKRD10, FAM76A, MTPAP, MCOLN3, ALPK1, C6orf62, EFCAB3, SRSF10, THRAP3,
LINC02898, KIR3DX1, INSL6, C1orf56, MAPK1IP1L, PDE6A, DDX5, REV3L, HTN1, SLC22A25, CSNK1A1, CHP1, OLA1P3, LDHAL6CP, RP3-422G23.3, CTCFL, RO60, RP11-572P18.1, CTD-2554C21.2, EIF4E, WTAP, GALR1, TMEM236, TOB1, ACSM2A,
RP11-203I2.2, SLC35F1, GADL1, AGRP, LRIG2, ADH4, NUP107, LDHB, PARP15, HAT1, RP11-144O23.22, DMTF1, RPL17P17, ANP32E, THUMPD1, ZNF436, PATE4, CATSPERB, FYB2, THOC2, ETNK1, AASS, RPS2P45, RP11-568K15.1, SRSF6,
SRGAP2C, KCNMB1, RP11-184B22.2, ADNP, ASB4, ANKHD1, ARHGAP15, CYSLTR1, NIBAN3, NBPF10, AKAP13, CFAP69, TECRL, FBXO48, ADAM3A, ANKLE1, TOR1AIP2, UBA3, NUP43, ZNF812P, MAPKAPK5P1, EYS, EFHC1, SGPL1, BNIP3L,
TMEM41B, PTBP2, SNRPCP1, NXNL2, TLK1, FANCD2, TMEM33, PHB1P5, TCF4, CDH12P2, ZNF518B, LCLAT1, CNOT9, HTRA4, APOL4, TNFRSF9, HTN3, IDH1, C9orf72, REXO1L1P, WEE1, IYD, EYA3, PAN3, RP11-453N18.1,
RPL7, NUCLEOLINP1, MORF4L1, SIN3A, ERVW-1, CTC-359D24.3, SEC14L6, S100PBP, RSPRY1, SRGAP2B, LSM12, PPIL3, AKR1B15, GGNBP1, RP11-749H20.3, VN1R1, RP5-1033K19.2, MAB21L4, DYNAP, PSMB5, MDM4, ZC3H11D, TGIF1, BRIP1, MLH1,
SLC39A11, TUBA1A, XRRA1, STMN1, TCF23, NBPF14, ANGPT4, TP53BP1, BARD1, FAM110B, CAPZA1, NFIA, STRN3, INSL4, RPS4XP5, AGO1, LDHC, ARID2, OCLN, CBX5, EFCAB5, RP13-279N23.2, AP002962.1, C1QTNF9, KIF18A,
KCTD6, PAPOLA, ZNF665, CHD9, TRA2A, KCNA7, UBE2G1, CCDC150, C4BPB, TEX35, MCTP2, TRIM59, AMD1P4, PRH1, IGDCC4, MYOM3, SREK1, GRK7, INTS6, NUSAP1, OPHN1, ALG10B, DPYSL2, CAPZA2, KBTBD3,
RANBP17, RP4-635E18.9, SAR1B, RP11-484L7.2, RTL10, MRLN, TPTE2P2, AC008565.1, SDCBP, CLEC4E, C1orf105, PHIP, RGR, SAR1A, GNAI3, ZNF969P, CFAP107, TFPI, RP11-286N22.8, TMEM40, LY9, RP11-323I15.3, ZNF286B, ELOVL2, ASTN2,
SRSF3, SOX4, SLFN12L, PRR13P2, PTPRZ1, DLD, SSR1, KDM5A, TNRC6B, PAFAH1B2, SLC30A2, CNOT2, SLX4IP, FDFT1, ZNF284, FOXL2NB, AL365202.1, BAZ2B, PPDPFL, WHAMMP3, SYNE2, SCAF11, CCAR1, RP11-16E23.4, CLEC17A,
RP11-386I23.1, PABPC1P11, NLRP12, SARNP, ZNF562, EPPIN, CA5B, CASP2, MRPL42, SPDYE2, SHISAL2A, DELEC1, MTX3, HDX, NHSL1, UGT2A1, RP11-460G11.2, SBNO1, G6PC1, F2RL3, KLF8, TCAF2, IAH1, MEIOC, EXTL2,
TSC22D2, ZFHX4, RP11-588D3.1, TIMM23B, GGTLC5P, SKIDA1, RP3-461F17.3, PPHLN1, SULT1C4, TRIM26, RBPJ, ZNF518A, PLEKHH2, ZNF93, DNAJB7, NECTIN4, STAG3L2, SPATA6L, TMPRSS11B, INSR, ARF6, CKS2, TMEM209, CLEC4C, TIGD1

Transcription factor: ZNF799 (zinc finger protein 799)
